Organism: Xenopus tropicalis
Source: Gene Ontology annotations
Aspect: cellular component
Evidence codes: IBA biological aspect of ancestor; IEA electronic annotation; ISS sequence or structural similarity

Genes annotated directly (5):
- MGC75582 (MGC75582, possible similarity to act2): located in, ISS (part of mesenchymal stem cell)
- acta2 (actin alpha 2, smooth muscle): located in, ISS (part of mesenchymal stem cell)
- acta1 (actin, alpha 1, skeletal muscle): located in, ISS (part of mesenchymal stem cell)
- fscn1 (fascin actin-bundling protein 1): located in, IEA | is active in, IBA
- actc1 (actin, alpha, cardiac muscle 1): located in, ISS (part of mesenchymal stem cell)

Genes annotated directly: located in, IEA (19):
abi1 abi2 baiap2 cd302 enah farp1 inppl1a kitlg LOC100485322 mtm1 mtmr1 mtmr2 myo6 ngdn nherf1 podxl ripor2 shtn1 tenm2

Genes annotated directly: is active in, IBA (8):
- ermn (ermin)
- ezr (ezrin)
- LOC100485014 (merlin)
- msn (moesin)
- myo10 (myosin 10)
- nf2 (NF2, moesin-ezrin-radixin like (MERLIN) tumor suppressor)
- palm (paralemmin)
- rdx (radixin)

Further genes annotated to more specific terms (13):
abitram antxr1 antxrl arf6 arf6.2 fmr1 gap43 morn4 myo3a myo3b osbpl3 vasp vil1

GO term: filopodium
Thin, stiff, actin-based protrusion extended by the leading edge of a motile cell such as a crawling fibroblast or amoeba, or an axonal or dendritic growth cone, or a dendritic shaft.
Identifier: GO:0030175
Parent terms: is a actin-based cell projection
Child terms with annotated genes: filopodium membrane (7); filopodium tip (7); dendritic filopodium (1); growth cone filopodium (1)
